# HuP-T4

Organism: Homo sapiens
Source: Harmonizome dataset Sanger Dependency Map Cancer Cell Line Proteomics
Set type: cell line
Association: gene-cell line associations by differential expression of genes across cell lines
Measurement: protein expression by mass spectrometry

cell line derived from Pancreatic Carcinoma Metastasis (Cell Model Passports, SIDM00531)

Higher abundance (98):
- ACAA1 (acetyl-CoA acyltransferase 1)
- ACAA2 (acetyl-CoA acyltransferase 2)
- ACOX1 (acyl-CoA oxidase 1)
- ADAM10 (ADAM metallopeptidase domain 10)
- AGR2 (anterior gradient 2, protein disulphide isomerase family member)
- ALDH3B1 (aldehyde dehydrogenase 3 family member B1)
- ARHGAP21 (Rho GTPase activating protein 21)
- B4GALT5 (beta-1,4-galactosyltransferase 5)
- BLOC1S3 (biogenesis of lysosomal organelles complex 1 subunit 3)
- BRD8 (bromodomain containing 8)
- C1D (C1D nuclear receptor corepressor)
- C8orf33 (chromosome 8 open reading frame 33)
- CCDC90B (coiled-coil domain containing 90B)
- CEP295NL (CEP295 N-terminal like)
- COA4 (cytochrome c oxidase assembly factor 4 homolog)
- COX19 (cytochrome c oxidase assembly factor COX19)
- CPSF7 (cleavage and polyadenylation specific factor 7)
- DDX54 (DEAD-box helicase 54)
- DHX15 (DEAH-box helicase 15)
- DHX37 (DEAH-box helicase 37)
- DHX8 (DEAH-box helicase 8)
- DPAGT1 (dolichyl-phosphate N-acetylglucosaminephosphotransferase 1)
- ERAL1 (Era like 12S mitochondrial rRNA chaperone 1)
- ERC1 (ELKS/RAB6-interacting/CAST family member 1)
- ESRRA (estrogen related receptor alpha)
- EXOSC10 (exosome component 10)
- EXOSC9 (exosome component 9)
- FAM174B (family with sequence similarity 174 member B)
- FDFT1 (farnesyl-diphosphate farnesyltransferase 1)
- FDX1 (ferredoxin 1)
- FOXRED1 (FAD dependent oxidoreductase domain containing 1)
- GALNT1 (polypeptide N-acetylgalactosaminyltransferase 1)
- GNL3 (G protein nucleolar 3)
- GNPDA1 (glucosamine-6-phosphate deaminase 1)
- GPRC5B (G protein-coupled receptor class C group 5 member B)
- GTPBP4 (GTP binding protein 4)
- HNRNPUL2 (heterogeneous nuclear ribonucleoprotein U like 2)
- IBA57 (iron-sulfur cluster assembly factor IBA57)
- IRAK1 (interleukin 1 receptor associated kinase 1)
- ITGB6 (integrin subunit beta 6)
- IVD (isovaleryl-CoA dehydrogenase)
- JMJD6 (jumonji domain containing 6, arginine demethylase and lysine hydroxylase)
- KIF5C (kinesin family member 5C)
- L1CAM (L1 cell adhesion molecule)
- LIPA (lipase A, lysosomal acid type)
- LOC101929355
- LOC105369747 (uncharacterized LOC105369747)
- LRRC1 (leucine rich repeat containing 1)
- MAP7D3 (MAP7 domain containing 3)
- MCU (mitochondrial calcium uniporter)
- MGAT3 (beta-1,4-mannosyl-glycoprotein 4-beta-N-acetylglucosaminyltransferase)
- MRM1 (mitochondrial rRNA methyltransferase 1)
- MYH14 (myosin heavy chain 14)
- MYO19 (myosin XIX)
- NDUFC2 (NADH:ubiquinone oxidoreductase subunit C2)
- NSA2 (NSA2 ribosome biogenesis factor)
- NUDT21 (nudix hydrolase 21)
- PHC3 (polyhomeotic homolog 3)
- PI4K2B (phosphatidylinositol 4-kinase type 2 beta)
- PLEKHA7 (pleckstrin homology domain containing A7)
- PNO1 (partner of NOB1 homolog)
- PRDM15 (PR/SET domain 15)
- PREP (prolyl endopeptidase)
- PTGIS (prostaglandin I2 synthase)
- PTRH2 (peptidyl-tRNA hydrolase 2)
- RAB29 (RAB29, member RAS oncogene family)
- RAB3B (RAB3B, member RAS oncogene family)
- RAP2B (RAP2B, member of RAS oncogene family)
- RBM7 (RNA binding motif protein 7)
- RRP1 (ribosomal RNA processing 1)
- RTN3 (reticulon 3)
- SCUBE1 (signal peptide, CUB domain and EGF like domain containing 1)
- SIPA1 (signal-induced proliferation-associated 1)
- SLC25A10 (solute carrier family 25 member 10)
- SLC25A3 (solute carrier family 25 member 3)
- SLC25A5 (solute carrier family 25 member 5)
- SLC38A10 (solute carrier family 38 member 10)
- SLC44A2 (solute carrier family 44 member 2 (CTL2 blood group))
- SLC4A4 (solute carrier family 4 member 4)
- SLC75A1 (solute carrier family 75 member 1)
- SLMAP (sarcolemma associated protein)
- SPTLC2 (serine palmitoyltransferase long chain base subunit 2)
- SYPL1 (synaptophysin like 1)
- TADA1 (transcriptional adaptor 1)
- TBL3 (transducin beta like 3)
- TEX10 (testis expressed 10)
- TIMM8A (translocase of inner mitochondrial membrane 8A)
- TIMM8B (translocase of inner mitochondrial membrane 8 homolog B)
- TMCC3 (transmembrane and coiled-coil domain family 3)
- TMEM126A (transmembrane protein 126A)
- TMEM126B (transmembrane protein 126B)
- TMX2 (thioredoxin related transmembrane protein 2)
- TSR1 (TSR1 ribosome maturation factor)
- TTC4 (tetratricopeptide repeat domain 4)
- UNC93B1 (unc-93B1 regulator of TLR signaling)
- VILL (villin like)
- WDR3 (WD repeat domain 3)
- ZCCHC8 (zinc finger CCHC-type containing 8)

Lower abundance (98):
AKR1A1 AKR1B1 ALDOA ANAPC4 ANKZF1 AP3S1 APEX1 APOL1 ARHGAP17 ATP6V1C1 CASP6 CDC42BPA CHD8 CIAO1 CMPK1 COMMD2 COPS2 COPS3 COPS6 COPZ1 CPNE3 CRK CRKL CYP24A1 DCUN1D1
DENR DHFR DOCK8 DYNC1LI1 EDF1 EIF2B3 EIF3K EIF3M ENO3 EPN1 EPS15L1 ERI1 FKBP3 FN3KRP FUS GAPDH GINS4 GOLGA3 GOT1 GSS IAH1 LARP1 LOC105374685 LSM12 LTA4H
MED19 NACA2 NEDD8 NIF3L1 NSFL1C NUBPL OARD1 PAIP1 PEX19 PFDN1 PGAM1 PGM3 PHAX PPP1CB PPP1R8 PPP2CA RGS10 RNASEH2C RPL37A RPLP0 RPS15 RPS26 RPS28 SAMD4B SCG2
SEC31A SNX3 SNX9 TAB1 TMEM209 TPP2 TRIM24 TRMT6 UBA1 UBE2I UBE2K UBE2M UBE2V2 UQCC3 VBP1 WDR26 WDR77 XPO7 YLPM1 YWHAG YWHAQ YWHAZ ZNF598

Link: https://cellmodelpassports.sanger.ac.uk/passports/SIDM00531
